Organism: Saccharomyces cerevisiae S288C
Source: Saccharomyces Genome Database phenotype annotations

Genes whose perturbation gives this phenotype (9):
- AFT1 (DNA-binding transcription factor AFT1): null, classical genetics, increased tolerance to treatment nortriptyline at 310 μM, the MIC99 in liquid media; generally displ PMID:28087837
- FPR4 (peptidylprolyl isomerase FPR4): null, classical genetics, increased tolerance to treatment nortriptyline at 310 μM, the MIC99 in liquid media PMID:28087837
- HOS2 (histone deacetylase HOS2): null, classical genetics, increased tolerance to treatment nortriptyline at 310 μM, the MIC99 in liquid media PMID:28087837
- MSA1 (Msa1p): null, classical genetics, increased tolerance to treatment nortriptyline at 310 μM, the MIC99 in liquid media PMID:28087837
- PGD1 (Pgd1p): null, classical genetics, increased tolerance to treatment nortriptyline at 310 μM, the MIC99 in liquid media PMID:28087837
- PUT3 (Put3p): null, classical genetics, increased tolerance to treatment nortriptyline at 310 μM, the MIC99 in liquid media PMID:28087837
- RGT1 (Rgt1p): null, classical genetics, increased tolerance to treatment nortriptyline at 310 μM, the MIC99 in liquid media PMID:28087837
- RPD3 (histone deacetylase RPD3): null, classical genetics, increased tolerance to treatment nortriptyline at 310 μM, the MIC99 in liquid media PMID:28087837
- SSN8 (cyclin-dependent protein serine/threonine kinase regulator SSN8): null, classical genetics, increased tolerance to treatment nortriptyline at 310 μM, the MIC99 in liquid media; generally displ PMID:28087837

Phenotype: resistance to chemicals: increased (nortriptyline)
Parent terms: is a resistance to chemicals: increased
